Organism: Candida albicans SC5314
Source: Gene Ontology annotations
Aspect: molecular function
Evidence codes: IDA direct assay; IGI genetic interaction

Genes annotated directly (2):
- CDR2 (Cdr2p): enables, IGI with CGD:CAL0000186516 PMID:10029989; IGI with CGD:CAL0000186516 PMID:11870854
- CDR1 (ATP-binding cassette multidrug transporter): enables, IGI with CGD:CAL0000197349 PMID:11870854; IDA PMID:10029989

GO term: phosphatidylethanolamine floppase activity
Catalysis of the movement of phosphatidylethanolamine from the cytosolic to the exoplasmic leaflet of a membrane, using energy from the hydrolysis of ATP.
Identifier: GO:0140341
Synonyms: phosphatidylethanolamine floppase activity (cytosolic to exoplasmic leaflet)
Parent terms: is a floppase activity
